Organism: Mus musculus
Source: Gene Ontology annotations
Aspect: biological process
Evidence codes: IEA electronic annotation; IMP mutant phenotype; ISO sequence orthology

Genes annotated directly (6):
- Col4a1 (collagen, type IV, alpha 1): involved in, IEA; ISO
- Cyp1b1 (cytochrome P450, family 1, subfamily b, polypeptide 1): involved in, IMP PMID:20032512
- Fzd4 (frizzled class receptor 4): involved in, IMP PMID:15035989
- Lama1 (laminin, alpha 1): acts upstream of or within, IMP PMID:21052544
- Lrp5 (low density lipoprotein receptor-related protein 5): involved in, IMP PMID:27031698; IEA; ISO
- Ndp (Norrie disease (pseudoglioma) (human)): acts upstream of or within, IMP PMID:18978344; IMP PMID:22394677; IMP PMID:28575130

GO term: retinal blood vessel morphogenesis
The process whose specific outcome is the progression of a blood vessel of the retina over time, from its formation to the mature structure.
Identifier: GO:0061304
Parent terms: is a blood vessel morphogenesis; is a retina vasculature morphogenesis in camera-type eye
